Signature: Leukemia_Yeoh02_40genes_T-ALL
Species: Homo sapiens
Database: GeneSigDB
Description: Table 11c. Genes selected by Chi-square: T-ALL
Tissue: Leukemia
Study organism: Human
Platform: affy_HG-U95Av2
Source paper: PMID 12086872, Table11c1

Genes (33):
- CD19 (CD19 molecule)
- HLA-F (major histocompatibility complex, class I, F)
- NUCB2 (nucleobindin 2)
- CD79A (CD79a molecule)
- FOXO1 (forkhead box O1)
- AKR1C3 (aldo-keto reductase family 1 member C3)
- TOP2B (DNA topoisomerase II beta)
- TERF2 (telomeric repeat binding factor 2)
- SELENOW (selenoprotein W)
- HLA-DMA (major histocompatibility complex, class II, DM alpha)
- CD3E (CD3 epsilon subunit of T-cell receptor complex)
- CD3D (CD3 delta subunit of T-cell receptor complex)
- PRKCQ (protein kinase C theta)
- TCF7 (transcription factor 7)
- NCF4 (neutrophil cytosolic factor 4)
- TCL1A (TCL1 family AKT coactivator A)
- TRBC2 (T cell receptor beta constant 2)
- MAL (mal, T cell differentiation protein (MAL blood group))
- PLCG2 (phospholipase C gamma 2)
- CD79B (CD79b molecule)
- PTP4A2 (protein tyrosine phosphatase 4A2)
- CD74 (CD74 molecule)
- SH2D1A (SH2 domain containing 1A)
- HLA-DPA1 (major histocompatibility complex, class II, DP alpha 1)
- HLA-DRB1 (major histocompatibility complex, class II, DR beta 1)
- ITM2A (integral membrane protein 2A)
- IL23A (interleukin 23 subunit alpha)
- USP20 (ubiquitin specific peptidase 20)
- HLA-DPB1 (major histocompatibility complex, class II, DP beta 1)
- BLNK (B cell linker)
- HLA-DRA (major histocompatibility complex, class II, DR alpha)
- LCK (LCK proto-oncogene, Src family tyrosine kinase)
- IGHM (immunoglobulin heavy constant mu)
